Steroid biosynthesis
Saccharomyces cerevisiae, YeastEnrichr library KEGG 2019

Set type: genes taking part in a curated pathway

Genes (17):
- ARE1 (sterol acyltransferase)
- ARE2 (sterol acyltransferase)
- ERG1 (squalene monooxygenase)
- ERG11 (sterol 14-demethylase)
- ERG2 (C-8 sterol isomerase ERG2)
- ERG24 (delta(14)-sterol reductase)
- ERG25 (methylsterol monooxygenase)
- ERG26 (sterol-4-alpha-carboxylate 3-dehydrogenase (decarboxylating))
- ERG27 (3-keto-steroid reductase)
- ERG3 (C-5 sterol desaturase)
- ERG4 (delta(24(24(1)))-sterol reductase)
- ERG5 (C-22 sterol desaturase)
- ERG6 (sterol 24-C-methyltransferase)
- ERG7 (lanosterol synthase ERG7)
- ERG9 (bifunctional farnesyl-diphosphate farnesyltransferase/squalene synthase)
- TGL1 (sterol esterase)
- TGL4 (triacylglycerol lipase)
